rhombomere 3 formation (GO:0021660)
Mus musculus, miEAA, GO Annotations indirect mature

microRNAs (10):
mmu-miR-106b-5p mmu-miR-125b-2-3p mmu-miR-138-5p mmu-miR-150-5p mmu-miR-224-5p mmu-miR-344f-5p mmu-miR-3971 mmu-miR-455-3p mmu-miR-504-5p mmu-miR-709
